# Bethlem myopathy 2

Organism: Homo sapiens
Source: Rat Genome Database disease ontology annotations
Evidence codes: IAGP association of genotype and phenotype

A Bethlem myopathy characterized by congenital hypotonia, myopathy and delayed motor development with eventual ambulation that has material basis in heterozygous mutation in the COL12A1 gene on chromosome 6q.

Genes annotated directly (3):
- COL4A2 (collagen type IV alpha 2 chain): IAGP from ClinVar PMID:22209247
- COL12A1 (collagen type XII alpha 1 chain): IAGP from ClinVar; IAGP from OMIM; IAGP from ClinVar PMID:10612821; 9 more
- NOG (noggin): IAGP from ClinVar PMID:25741868

Identifier: DOID:0061201
Synonyms: BTHLM2; EDS, myopathic type; EDSMYP; EHLERS-DANLOS SYNDROME, MYOPATHIC TYPE
Parent terms: is a Bethlem myopathy; is a autosomal dominant disease
